Organism: Homo sapiens
Source: Enrichr library Rummagene kinases
Set type: gene sets mined from supplementary tables of open-access papers
Resource: https://rummagene.com/

Genes (606):
ZNF490, TGM2, RUMY2, FBXO17, ECHDC3, NEXN, KIAA1614, SACK1A, DYNC1I1, TTC7B, GNS, GLO1, ENPP5, HS6ST3, HTRA1, FAM174B, ID1, SEMA6A, DUSP6, NFATC4, PLEKHB1, ASB9, UGT2B4, KHNYN, CCDC180,
TGFBR3, EPHB6, PLEKHA4, ETNK2, EFNA3, SH3TC2, TGFBI, CERS4, MCM5, ARRDC3, CAPZA2, SLC4A10, AREG, SGSM1, APBA1, TRPV4, NTN1, DGKG, MSX1, CTIF, H4C12, KIAA1217, BMP7, ZIC5, PTTG1IP,
PPFIA2, COL5A3, SCNN1A, MCM7, CAPN8, BIN1, SELENOP, DCTN6, MALL, SELL, H2BC26, TCHHL1, TMEM164, RABGAP1L, H2BC5, FUT9, NUTM2F, UGT2B28, TMC5, RASD1, PZP, ZCCHC3, TXNDC5, H3C15, PSG3,
KRT83, MAFB, TGFA, AKR1B10, FRMD4B, NRARP, CLSTN2, ALDH1A3, DPF1, NETO2, AOX1, CBLN3, LTBP1, PARD3B, AMZ1, MBNL2, SNTA1, KALRN, DNAH3, ADAMTS19, SMIM30, PYCR1, CDK14, GPR132, H3C14,
FCGR1A, ST8SIA6, RUNX2, COL17A1, TBX4, ATOH8, SAPCD1, PSG7, ZNF365, ADORA1, H4C9, DNAJC28, HMGA1, ZNF112, PARP8, CTHRC1, NEB, ZNF708, KRT7, GTPBP6, COX7A2L, KCNF1, HPSE, CCDC88B, TRIM17,
BSG, ZNF732, GPM6B, SLC45A3, HIVEP2, STAMBPL1, H2AC20, CTSF, KIF1A, BLNK, H4C13, STON1-GTF2A1L, EGR1, BZW1, CYP1A1, RASSF2, AVIL, TMEM40, H4C8, TPM2, GINS3, STMN3, LPCAT1, NOS3, H3C13,
LRP1, ZNF718, CORO1A, WNT9A, CKLF, RETREG1, DDAH1, PTPRQ, RERG, HPDL, IQCN, AKR1B15, CDIN1, LRRC37A3, VWA7, TYRP1, CYP4V2, FRAS1, SEC14L2, LGALS9, GPNMB, HEYL, SLC7A8, LRRC37A, RPS6KB1,
ARPIN, ZNF728, STON1, ZNF90, PHLDA1, GAPDHS, GOLM1, BRINP2, FHIP1A, BRDT, MATK, NME1, RIPOR1, MAPK9, ANGPTL8, WDR5, KLHL31, RIBC2, VPS29, PCDH10, CDSN, ACCS, ARHGAP45, CCDC146, CCNB1,
UBALD2, ATP8A2, KDM6B, COL9A3, SULT1A1, CHCHD10, GBP1, APOBR, KDELR3, PSG8, RGS9, STARD13, ASCL1, ASPHD1, GPRIN3, CDH26, CDC45, RCOR2, FERMT2, SPATA18, CYRIA, GLOD5, CCDC83, RIMS3, CALCR,
BTBD1, POLR2E, TMPRSS13, H2AC4, H2BC18, ARL4A, NAALADL2, TNFRSF18, KCNJ8, MALRD1, RPP30, PSG6, ARSA, DNLZ, STRA6, ZMAT1, SCML2, ABCC10, PTPN14, CEACAM6, PCDHB4, FBN2, CPXM2, VSTM2A, FXYD4,
PRX, CEP78, ACAP1, SERPINI1, PCLO, SLC8A1, CTNNA3, AATF, H4C2, NUTM2G, ENTPD1, TESK2, TMPRSS4, TCAF2, NMD3, SOX9, SULT1A4, GBX2, PPFIBP1, H4C6, PTK7, KLHL4, CDT1, CEACAM7, SINHCAF,
PYCARD, ITPKA, FBLIM1, UGT2B17, UGT2B10, VEPH1, ABCA12, SLC24A3, BNIPL, TENT5C, ZSCAN30, TRIL, H2AZ1, CEACAM1, FLT4, SFTPD, PLEK2, TMEM169, OTULINL, YBX2, CTDSPL, SYT15, HCAR1, KRTCAP3, IL17RE,
NRP2, PSG4, PAQR4, ZNF595, NUTM2D, PALM2AKAP2, UGT2B11, LCA5, LINGO1, PSG1, ZNF726, ACOT11, CCDC33, DSN1, FREM2, COL6A3, GSTM4, FAM234B, SOCS2, CYP51A1, UPK3BL1, MCM10, H2AC8, RIMS2, SWT1,
CARD9, LRRC37A2, UGT2B7, ETV4, SULT1A3, POLR2A, GPR158, GBP3, SPTB, PAQR8, LRRD1, SLC45A4, AQP11, VPS13C, GAL, ABCA3, PBX4, RENBP, SPTLC3, SDK2, ASCC2, CRISPLD2, H4C16, ANGPTL4, ZNF385A,
COL6A6, IGDCC3, SPRED1, ACKR4, H3C2, ECE1, ACTA2, CTSK, FKBP7, NUTM2E, CHRD, TFF1, CCDC69, DNAAF11, IRX5, FAM217B, NXNL2, HES2, ST3GAL1, CYSRT1, ATP6V0A4, PLBD1, MLKL, SHROOM1, MAOB,
ANKRD2, RCN1, CFAP210, ANKS1B, B3GNT3, GNB4, PLA2G4F, LRRC49, KIF3B, CHST3, VTCN1, SFT2D2, NPY1R, RSPH9, MYORG, IFITM10, ZNF704, ST6GALNAC4, CABCOCO1, MAP2, CHRNB4, SERPINA5, THBD, H4C15, KLF8,
ZBTB32, HPGD, NELL2, CKS1B, NDRG2, DDIAS, H4C4, TCAF2C, COL4A5, RAB3B, YRDC, NPAS2, CA14, SLC26A2, ST3GAL3, ZMYND19, RBP1, PCSK2, LHX6, SEMA6B, MRPS18A, EIF2S3, PPP2R2B, LY6E, CLCA2,
LRP1B, SLC36A1, ST3GAL5, DNHD1, KREMEN2, HDGF, SLC1A2, FAM78A, RPL39L, GBP2, LGALS9B, RASGEF1A, PRRT2, FOS, CEACAM5, SYT15B, COP1, CLYBL, PSG9, PTCH1, TSKU, CEMIP2, S1PR3, TMC4, FABP6,
SNAP23, GPR155, PCP4, H4C5, NMNAT3, PTGES, C3, AQP3, LXN, PADI4, H4C1, CHST11, ADCY5, RUMY4, TMEM121, NUTM2A, TEX14, PCNX3, GALNTL6, KLK11, SYCE2, EID2B, SULT1A2, ELF5, TRIM21,
AGR2, KLF2, WSCD1, SPARCL1, SH2B2, SIX2, LRRC4, FUT4, RRP36, NVL, CDR2L, CLEC7A, EIF2S3B, CTBP1, CERCAM, CRB2, HNRNPAB, PLCB4, DHRS3, RGS6, PGM5, PLCB2, CCDC80, PLA2G3, DUSP7,
FADS1, NPNT, SCN8A, ULK1, SLC38A7, RHCG, LGALS9C, CDH18, TOR4A, NUAK2, CEP55, PWWP3B, ETV5, IRF6, TDP1, TMEM250, PDLIM7, CD8A, PPARG, LRRC37B, ZNF117, NAT10, ANXA6, LY6D, RHOB,
PEAK1, FAM184B, H4C14, WNT2B, CARNMT1, NYNRIN, NRK, NPR3, DUSP4, FREM1, PNKD, PRPS2, CYP2J2, XYLT2, ERBB4, MYH3, GDPD2, SUSD2, RUMY3, UGT2B15, PRKAB2, CREG2, EDARADD, MYBL2, RUMY1,
KRT86, PTPN21, KRT81, NUTM2B, KCNC3, TGM1, H4C3, SCUBE2, LEPROTL1, SCIN, COL28A1, MACROD2, SPOCK1, PGM2L1, CENPH, TENM3, GRAMD1C, MYADM, DLX1, ESPN, EGLN3, LOXL1, SULF1, CHDH, NME9,
ADAMTSL4, GPX2, SDR16C5, JADE3, SPTBN5, H4C11, TACC1, FSIP2, P2RY6, TMEM238, SMCO4, RYR1, SLC17A7, YWHAH, STX12, PLEKHO1, COL4A6, FCGR1BP, SPAM1, HHEX, RAB29, SDHAF2, LGI1, ARHGAP24, EIF4EBP2,
CENPV, ZNF716, ABCC5, TGFBR1, KLF7, SPRY4

Set: PMC9426012-12943 2022 1642 MOESM7 ESM.xlsx-RPKM Of All Diff genes-Supplementary Table S7 The List Of Significantly Differentially Expressed Genes In S6K1-depleted MCF-7 Cells Revealed By RNA-seq RPS6KB1
Study: PMC9426012
